Organism: Homo sapiens
Source: Enrichr library Orphanet Augmented 2021
Set type: genes associated with a disease
Resource: http://www.orphadata.org/

Genes (101):
- HGH1 (HGH1 cochaperone)
- SLC33A2 (solute carrier family 33 member 2)
- PES1 (pescadillo ribosomal biogenesis factor 1)
- AHCY (adenosylhomocysteinase)
- PMPCA (peptidase, mitochondrial processing subunit alpha)
- AAAS (aladin WD repeat nucleoporin)
- EXOSC5 (exosome component 5)
- POLRMT (RNA polymerase mitochondrial)
- EIF3B (eukaryotic translation initiation factor 3 subunit B)
- TRIM28 (tripartite motif containing 28)
- BCAT2 (branched chain amino acid transaminase 2)
- MLST8 (MTOR associated protein MLST8)
- FARSA (phenylalanyl-tRNA synthetase subunit alpha)
- SLC25A10 (solute carrier family 25 member 10)
- RUVBL2 (RuvB like AAA ATPase 2)
- NCLN (nicalin)
- MRPL4 (mitochondrial ribosomal protein L4)
- PRPF31 (pre-mRNA processing factor 31)
- KIF22 (kinesin family member 22)
- TBL3 (transducin beta like 3)
- TRMT1 (tRNA methyltransferase 1)
- RPUSD1 (RNA pseudouridine synthase domain containing 1)
- TMEM161A (transmembrane protein 161A)
- PSMD3 (proteasome 26S subunit, non-ATPase 3)
- DPH2 (diphthamide biosynthesis 2)
- CHTF18 (chromosome transmission fidelity factor 18)
- FASTKD4 (FASTK mitochondrial RNA regulator 4)
- MRPL38 (mitochondrial ribosomal protein L38)
- POLD2 (DNA polymerase delta 2, accessory subunit)
- NDUFV1 (NADH:ubiquinone oxidoreductase core subunit V1)
- LONP1 (lon peptidase 1, mitochondrial)
- BOP1 (BOP1 ribosomal biogenesis factor)
- NTHL1 (nth like DNA glycosylase 1)
- ATAD3A (ATPase family AAA domain containing 3A)
- RECQL4 (RecQ like helicase 4)
- PTGES2 (prostaglandin E synthase 2)
- PRMT1 (protein arginine methyltransferase 1)
- TIMM44 (translocase of inner mitochondrial membrane 44)
- SARS2 (seryl-tRNA synthetase 2, mitochondrial)
- TTLL12 (tubulin tyrosine ligase like 12)
- MCAT (malonyl-CoA-acyl carrier protein transacylase)
- TELO2 (telomere maintenance 2)
- RRP9 (ribosomal RNA processing 9, U3 small nucleolar RNA binding protein)
- TUFM (Tu translation elongation factor, mitochondrial)
- IFRD2 (interferon related developmental regulator 2)
- LRRC45 (leucine rich repeat containing 45)
- RNF26 (ring finger protein 26)
- TRAP1 (TNF receptor associated protein 1)
- TMEM201 (transmembrane protein 201)
- PEMT (phosphatidylethanolamine N-methyltransferase)
- MRPS2 (mitochondrial ribosomal protein S2)
- NOC2L (NOC2 like nucleolar associated transcriptional repressor)
- DNAAF5 (dynein axonemal assembly factor 5)
- THOC6 (THO complex subunit 6)
- SMPD4 (sphingomyelin phosphodiesterase 4)
- ERAL1 (Era like 12S mitochondrial rRNA chaperone 1)
- SAC3D1 (SAC3 domain containing 1)
- BCL2L12 (BCL2 like 12)
- C19orf48P (chromosome 19 open reading frame 48, pseudogene)
- DPP3 (dipeptidyl peptidase 3)
- MRM1 (mitochondrial rRNA methyltransferase 1)
- MCRS1 (microspherule protein 1)
- NPM3 (nucleophosmin/nucleoplasmin 3)
- SLX9 (SLX9 ribosome biogenesis factor)
- CPSF1 (cleavage and polyadenylation specific factor 1)
- CCDC86 (coiled-coil domain containing 86)
- ISOC2 (isochorismatase domain containing 2)
- FBXL6 (F-box and leucine rich repeat protein 6)
- DDX49 (DEAD-box helicase 49)
- APEH (acylaminoacyl-peptide hydrolase)
- THAP4 (THAP domain containing 4)
- DDX54 (DEAD-box helicase 54)
- ZMYND19 (zinc finger MYND-type containing 19)
- DHX37 (DEAH-box helicase 37)
- VARS1 (valyl-tRNA synthetase 1)
- MEN1 (menin 1)
- TEDC2 (tubulin epsilon and delta complex 2)
- THOP1 (thimet oligopeptidase 1)
- TARBP2 (TARBP2 subunit of RISC loading complex)
- GFER (growth factor, augmenter of liver regeneration)
- USP5 (ubiquitin specific peptidase 5)
- ARMC6 (armadillo repeat containing 6)
- WDR18 (WD repeat domain 18)
- HSPBP1 (HSPA (Hsp70) binding protein 1)
- POLD1 (DNA polymerase delta 1, catalytic subunit)
- CYC1 (cytochrome c1)
- GTF2H4 (general transcription factor IIH subunit 4)
- BCS1L (BCS1 ubiquinol-cytochrome c reductase complex chaperone)
- NOC4L (nucleolar complex associated 4 homolog)
- SNRPA (small nuclear ribonucleoprotein polypeptide A)
- MRPL12 (mitochondrial ribosomal protein L12)
- WDR5 (WD repeat domain 5)
- IPO4 (importin 4)
- SMYD5 (SMYD family member 5)
- GPS1 (G protein pathway suppressor 1)
- ELAC2 (elaC ribonuclease Z 2)
- CTU2 (cytosolic thiouridylase subunit 2)
- MRPS34 (mitochondrial ribosomal protein S34)
- PUSL1 (pseudouridine synthase like 1)
- MYBBP1A (MYB binding protein 1a)
- DUS3L (dihydrouridine synthase 3 like)

Set: Hyperuricemia-pulmonary hypertension-renal failure-alkalosis syndrome ORPHA:363694
